SJSA1
Homo sapiens, Enrichr library ARCHS4 Cell-lines

Set type: genes most highly and specifically expressed in a cell line or tissue across uniformly processed public RNA-seq samples
Resource: http://amp.pharm.mssm.edu/archs4

Genes (2394):
CICP7 DOCK9 RPL18P11 FGF5 ANAPC11 EFEMP1 TNFRSF12A HS3ST2 L3MBTL4 RGS12 GPR15 EN1 EPSTI1 FMOD NECTIN2 SLC9A7P1 ENTR1P2 RPL31P20 STX11 KIF7 HMGN2P8 MXRA5 TENM3 HMGN2P19 SEC63P1
GAPDHP36 ZBTB20 RPL13P4 OR10A3 PTTG1IP GIPC3 DCN RPS29P22 CDRT15 STAM2 EDNRA MSRB3 CCDC50 MAP2K1P1 TMEM165 FOXB2 NPY4R KIRREL1 PCDHGB8P CARS2 HIF1AP1 ADCY7 MDM2 ARGFX CCDC74BP1
BMAL2 ANKRD63 C1orf146 NDUFB4P1 PALM2AKAP2 ZNRF2P1 HMGN1P10 TMEM128 SKOR2 CYP4A11 PCDHB15 TMEM244 KRT17P1 PI15 PLEC UBE2MP1 SPMIP10 STX8P1 ZNF602P CHCHD2P11 NEK7 KRT18P12 MTCO1P8 H3C8 GDF5-AS1
CCSER2 WRNIP1 EPHX3 PREX1 SUMO2P8 S1PR1 PXMP2 DCSTAMP LYNX1 PRKAR1AP1 RTL1 BASP1 CEACAM20 VN1R107P PRRX1 LHFPL1 TMEM200A LEF1 SNRPGP12 HMCN1 ERAP2 ZNF771 WNT5A RPL3P8 PLEKHO1
MTCO1P6 CTTN SNRPGP18 PHB1P5 CARD16 DNLZ SH3PXD2B ATP5MFP6 EGF WBP11P1 RPL3P6 ABLIM3 SNAI1 LYPD1 GNB4 KATNAL1 BPIFB5P APOLD1 OFD1P17 CDK2AP2P1 SAMM50P1 ADRB1 CSF1 BPIFA3 MSC
MCHR2 DUTP7 RIN1 ATG5 TOX CTU1 SMURF2 VIT ENPP4 OR10S1 RPL23AP72 NCKAP5 PRMT1P1 GLYAT CT45A11P ITGB2 LGALS1 ADGRB1 PTPRQ KTN1 SOX30 PGGT1BP2 GEM RASSF4 RBM24
SCG2 MMP2 RASL12 ZIC4 OSR1 NUTM2F SLC6A7 HMGB1P23 PLAC9 MXD3 FAM222A KCNB2 ARL9 CCN2 CYGB H2AC17 TRAC MMP19 SPATA31E1 SV2A H3C14 GJA1P1 SSR4P1 PDGFC PRMT8
NAGS PHACTR2 TMED7-TICAM2 CBFB KIAA1614 PPIAP25 HPS6 TRPM5 SEPTIN14P8 TSNAX-DISC1 RPL23AP52 FBN2 ICOS CCDC85B H3C10 KLKP1 PCDHB12 THAP12P1 RBPMS2P1 OSTM1 BMPER MROH8 HAPLN1 XYLT1 RPS27AP3
KRT17P3 UBLCP1 NPM1P19 TATDN1P1 SLFN12 UOX MTNR1A MCC CFH TMT1AP1 CEP112 RRN3P2 HNRNPMP1 PHTF2 SPC24 NRIP3 GOLGA6L1 GJD4 ITGBL1 OR12D3 PPP1CA PLIN3 KIF17 SOX2 ALOX5AP
GNAI1 FHL1 IFI44 KIF5B DPRXP1 XKR5 MGARP TRIM59 ID1 INHBE GADD45B NMNAT1P3 RPS27P16 TREML3P PCDHGA1 BMP2 RPSAP43 FABP5P12 OLFM1 MTAPP2 MOG HMGN2P7 RPLP1P13 MAGED4B PDIA3P1
GSTT2B SLC12A2 GPR141 TOMM20P4 COL8A2 QRICH2 H2BC10 ZNF536 GJA6P ASNSP3 PLEKHO2 PRR16 ENO1P2 ATP2B4 TTLL1 KCNS2 NLRP8 GPR52 IFNW1 TRPC6P1 DNM1P47 CACNG4 GOLGA8IP TLE4 RPS14P4
ITGA1 LIN7C ITM2BP1 SMIM21 ENPP7P8 KISS1 SPANXC PLPPR4 XIRP1 MAGED4 CORT KRT17P2 SMAD6 RNF152 PRH2 PGAM5P1 CRPPA TLN2 PSD3 DLX6 HUNK HLA-F HOXC11 CCDC81 OR51E1
TBX20 PDZPH1P FAM86B2 H2AC13 FAM171A1 PYGB KATNBL1P3 VNN2 ZXDA MTCO3P2 RPS4Y1 RPL21P121 CLEC2B RPL7P49 RPL12P31 ENPP2 LYARP1 RPL29P24 BMP2KL ARPC2 KRT42P GPR176 RPL29P14 BMP5 MAP1LC3A
FAM174A TPGS1 GTF3AP1 RRM1 ZNF805 ARHGAP23 SDC2 NEPNP NRADDP ARMC1 LINC00674 EFL1P1 IQGAP1 GPR45 BARD1 ID4 TCEA2 TNFRSF10D SPRED1 LDHAL6B HS3ST5 TRIM67 LIMS4 PRAMEF20 REV3L
DPYD H2BC13 S100A11P2 HBEGF BOLA2P3 ADAMTSL1 OR5E1P CASTOR1 REEP3 FIBIN RSU1 BDNF ERCC5 IER5 TMEM14EP HMGN1P30 COL1A1 SOX18 EOGT FMO3 POPDC3 MAN2A1 LRIG3 GCK SLC1A3
ALKAL1 RAPGEF2 ITIH1 RXFP2 TSPAN2 BFSP1 TNNC1 THAP5P1 RASA4DP SMAD9 KRT33B CDCP2 SLC25A6P4 EDN2 WTIP KRT8P46 TMEM47 SPPL2A CLTB BST1 CDY4P OLA1P1 SLC26A10P PTX3 PEPD
KNOP1P2 SNRPCP13 NKX2-6 ACCSL RELL1 PTTG1P1 ING1 CBX5P1 ARHGAP31 MTND5P20 UBD MRPS18CP6 MATN4 SNAP25 CDC42EP5 ABCB4 NKX3-2 CXXC5 TRMT9B CDK4P1 MACF1 H2BC7 RSL24D1P5 H2BC17 SOX8
PTCH1 SHISAL1 HMX3 TNNT3 BTBD10 SERPINB7 HCG4P7 BRD7P4 ADAMTS2 CCNB1IP1P1 ZNF287 NLRC5 IQUB PKD1L1 ARSDP1 CNIH3 CD248 RPS23P1 SSXP10 RGS22 DUXAP4 APOL6 CREB3L1 TTC3 FOXE1
MARS1 LHX6 MPRIPP1 PTPRN PLET1 SKA2 ECM1 B3GNTL1P1 DRAP1 NPM1P28 RLIMP1 OS9 SLC68A2P H4C16 SLC4A3 NEDD4 ERCC6L2 MUSK CLDN23 FERMT2 TAGAP SOX6 HERC2P10 ZFHX4 GOLGA2P1
H4C3 CNN2 ACVRL1 POMGNT1 OVCH2 GJD2 P4HA2 DMRTA2 FAM133CP C7orf57 KANK2 SCARF2 MIPEPP3 SMIM35 HRNR EMP1 BMS1P12 DDAH1 TRABD2A GLTPD2 FBXO39 CASP5 LBH SLC13A1 AZIN1
CCL2 ECHDC3 ZNF423 NEK11 SEPTIN7P1 ATG12P2 ALX4 CDH13 PARVA WWP1P1 CALM2P1 EIF5AP3 TMEFF1 MAF KLF2 SCARA3 JAG2 SCN9A SCHIP1 KCNS3 FOXS1 ZNF460 RNF11 H4C6 CDH11
DIRC3 THBS1 VCAN ERI1 TACR1 APELA COL5A2 RPL5P35 GNRHR RAB8B HOXD9 CSNK1A1 LAYN GLIPR2 H2AC6 FADS3 AFAP1 HNRNPA1P15 RAB32 ENPP7P12 NECAP1P2 HMGN2P25 KCTD4 SOSTDC1 PRPS1P2
TRAV30 ADGRA2 FSTL3 HMGB1P46 FRMD8 COL11A1 BAAT SUMO2P15 TNS3 RND3 PTPRO SCLT1 HTR1DP1 KRT76 FAM197Y8 DRD1 SH3TC2 OR9A2 RAB37 NXPH3 PFKP ARMCX4 PLCB2 LIFR GLI1
TLN1 CLOCK HEXB STK17B RPL38P4 BRMS1 CCDC192 GCSAML CLXN MYOCD TMPOP2 LRRC47 IGLVIVOR22-2 MRAS UBE2U GJC3 RCAN2 ATP23 CLK2P1 CLMP ARHGEF10 ADAMTS5 LRRTM2 CYCSP29 PWWP2A
MXRA8 EIF3EP1 TSSC4 PSMB8 TOMM22P5 ABHD17AP3 NES VIM ARHGEF6 SAMD9L TENT5B HOXD4 NIFKP9 AKR1E2 ST8SIA3 NBPF3 FRMD3 VIP VPS51 HLX APLP2 TRPC6 ENO1P4 TREH DOCK10
INPP5F PRELID1P3 WNT5B H2AC16 BEND3P2 AKT3 PABPC1P10 RPL26P9 TBX15 H2AC15 BNC1 METRNL OR10J6P TVP23CP2 NEDD1 SLC1A7 BICD2 MRPL2P1 ARSLP1 LGMN COL6A3 KLRB1 JDP2 IFIT1B ZNF415P1
ACTC1 PLEK2 GNAO1 PADI3 TMEM65 ZNF804A OSBPL5 TPI1P2 CLIC4 PPIP5K2 SEPTIN11 LCA5 SPDYE17 HSPD1P11 DLX5 C1DP1 PAPPA2 ADAM19 DPEP1 TMC1 MYT1L UHMK1 CNN2P3 BAMBI WFDC1
SLC6A17 KRCC1 DYNC1I1 RAB34 SERPINB10 UBE2S RNF150 TUBB6 FAM197Y3 NCKAP5L MARK3P3 DCTN2 NDE1P2 DUSP15 ARHGAP10 CCDC102A VSTM2L METTL1 H2AZP4 COL6A1 COL1A2 BOK OR4F28P PTN SHMT1P1
ZKSCAN7 USH2A RPL17P51 COL16A1 BEND6 RPEP3 NLGN4X CDKL4 FKBP9 ACOT4 CALD1 GALNT10 CCDC3 RPL9P5 CYP2U1 PKD2 RPS26P4 ATP6V1G1P4 TEX30 RPS24P7 FLI1 GZMK IL6 GP1BB SUGCT
HMX2 GOLGA8G LRFN4 PJA2 PCDHB18P PWWP2AP1 CMAHP HEPH C1QL3 BMS1P8 BRIP1 IL17B ITIH3 SMTN PRRX2 MUSTN1 ALPL SUMO2P3 RARB AAK1 COTL1 PRKACB PDLIM5 ZNF106 OR4G4P
NXPE2 RUNX1T1 H3C12 PFN1P3 HLA-DPB2 C1QTNF2 SSPN FAM204BP RPS2P32 RCN1P1 CCND1 SLC25A24 TMX3 DOCK11P1 GCNT2 RAD17P2 TSHZ3 MRPS33P4 CEP295NL TSFM CYCSP4 FZD7 EPYC GLYATL1 ALPK2
FAM197Y7 CRIPTOP6 SETP15 MEX3D B3GALT5 PCDHB7 MB21D2 GSN GBP3 SPON1 TMEM171 ZBTB18 DKK3 DHX40P1 CETN4P RBFOX2 FCMR MEIS3P1 KBTBD11-OT1 COP1P1 NCAPH2 NPAS4 YBX1P7 ATG12 NXPE1
KCTD9P5 PTCH2 FILIP1 RPS16P5 SIX2 NOX4 NAXD H2AC10P SLC25A2 SLIT2 ADAMTS1 LARGE1 LPP STMN4 BNIP3P39 ANOS1 OR2I1 C3AR1 MTCO3P15 ST3GAL5 COL7A1 CACNA1C NKX2-2 UBE2V2P4 RPS3AP53
OGFOD3 PXDC1 PRDX2P3 EDN1 FIBP CASP14 STK10 H2BW2 FZD9 DNAI7 MTND1P9 FJX1 CTIF OR9Q1 NAP1L1P2 SOCS3 MPRIP ITIH5 AKAP5 SEMA3D GPR17 SOCS1 IL10RB RXFP1 HMCN2
HMGB1P19 TCAF2P1 ENTPD4 H3C11 H3C2 SLC8A1 MS4A5 RWDD4P1 HSPB3 S100G AVIL TMSB15A UBL5P2 KRT79 CNIH2 OR6L1P RPL14P5 ADAMDEC1 LIMA1 DUX4L46 CYYR1 C1orf94 TAS2R12P GLYATL1P2 TTC3P1
TGM3 RPL23AP32 PGAM1P2 TK1 POLR3GP2 FAM217A DNAJA1P4 ERBIN DEK PDHA1P1 CYLC2 SAMD11P1 FGF14 GAPDHP39 GNG12 SLC25A1P5 KBTBD11 TWSG1 ROPN1 CLIP4 ZNF132 CYTL1 ARSB WDR45B TM6SF2
UNGP1 ADAM33 TNFSF12 BMPR2 TXLNGY ADPRHL1 CSF1R RBM19 MYL6BP1 EXT2 FOXE3 SMAD5 NEURL1B SLC25A5P8 NDUFB4P10 MAP7D1 SHROOM1 MYO7B MRPS6P2 SLFN11 ARGFXP1 RASAL2 SKAP1 RANBP17 CEP97
H3C13 ROR1 ANKRD30BL TRPC4 GLRA2 GPRIN2 TSPAN11 RPEP4 P3H1 OLFM5P ZSWIM5P1 H2BP1 PFN1P9 ANGPTL2 PTP4A1P6 AJUBA INSYN2B RAB2A IP6K3 BCL11B DDX60L GFRA1 ST6GALNAC3 RPL34P6 H2AC19
PRNP HHIP FAT4 WSB2 IL6R RPL12P9 RBMS2 CBX3P3 TSPY5P IGFBP7 HIC1 PDCL3P5 RPS21P4 ST8SIA2 NUTM2A H2AC12 MRPL37P1 ENPP7P5 SNAI2 TENM2 IL31RA DCHS1 SELENOM MOV10L1 THSD7B
ANXA5 WASF5P TSGA13 PSMB9 CDK4 TRIM22 DUSP1 BANF1P5 DNM1P38 IL1B GTF2H2C_2 PLAAT4 RTL3 RPL12P47 CDK14 ZNF660 ATP5MGP6 TMCC2 SCN5A HLA-E IFIT5 MTCL1 IGKV1OR2-108 SIPA1 RPSAP59
CALM2 KMT5AP1 NOCT NTF3 MDFIC TERF1P5 KIAA0930 HHIPL2 ASB15 TSPYL3 PCDHGA4 VASN WTAPP1 MEF2C PDGFRB RNY4P13 FOXL1 SCGB1A1 UBA52P8 PCDHGC3 TUBB2A LHB USP9Y CAVIN1 MMP3
DSE GJC2 MEI4 COX7A2P1 C1S PDLIM4 GSDMD HMGN2P18 PAOX CHRDL1 ADRB2 LRP11 OR2R1P ILF2P1 MYBL1 MEIS3 TBC1D3E HOXC12 CCR1 TLR4 EGLN3P1 OR7E117P CUX2 SH3BP4 MYL12AP1
APLN H3C6 HABP4 HOXC5 CRIP1P3 RBMS3 SLC25A6P3 CPZ TSPAN31 FAABTP ANKRD13A PODN AIMP1P2 NID1 H3C15 NMT2 OR6K1P EXOC2 MGLL CCDC54 HEYL LDB3 RBM14-RBM4 H1-2 STAC
FGF1 CRK SOST KIAA0408 MMP11 KRT77 IBSP TMPRSS12 EIF1AY ROCK2 COL10A1 ODF1 ADAMTS9 SGPL1 VCL SPANXN1 H2BC5 PRR5L ANXA10 LAMA2 RPL5P21 HMGB1P36 DHX8 PPP6R3 ACTG1
DKK2 IGFBPL1 LOXL2 HMGN1P12 MTCL3 ADD3 DIO2 CTNNA3 TRIM34 FTLP8 VWA5A CCIN UBE2CP1 RAD51AP2 USP9YP21 KCNIP1 NUDT11 TCIRG1 MFSD2A RPL23AP66 MPP4 SNX7 KRT17P6 NR2E1 NKPD1
SNTA1 DAPK1 KCNS1 FZD1 TBX18 BEND3P1 JAKMIP3 HCFC2 H2BC9 MMP14 RPS18P9 H2AC11 MATN2 MAP1A GPX8 NXPH2 PCNPP5 UBR1 ADRA2A TIMM9P1 BLID KLHL30 RPSAP23 GSTM1 NOTCH2
NFATC4 MYLK SNTG2 DENND2A LY96 CFAP61 OMG BNIP3P24 EID1 GPR55 GFPT2 PCDHB19P SEPTIN7P8 MTND4P32 HIGD1AP16 NID2 ZFY TNPO1P3 MFSD1P1 H2BC6 PABPC1P11 SPARC TM4SF18 JAZF1 PELI2
SIM1 OPN1SW SAMD7 POMK IGFBP3 RANP3 USP41P OR4F29 RPL23P11 PTPRM COL3A1 TMEM151A KRT17P7 ACTR3 ZNF299P RPL29P19 TSHB TRIOBP HDX SLC8A3 HS3ST3B1 RABEP2 TNIP1 FZD2 POGLUT2P1
ANGPTL7 ACP4 EVI2A UBE2V2P2 IGFBP6 TMCO5B RPL23AP33 ESM1 FAM111B SLFN12L DDTP1 MZT1P1 HMGN2P20 ID3 NIPA2 NF2 FOXF2 COX5BP3 LHFPL7 CIBAR1P2 COMMD10 RCAN1 AIG1P1 VENTXP6 COL4A1
HSP90AB4P USP18 CMTM6 HSPA8P3 ATE1OSP TNFAIP6 PCDHB3 AHRR BMS1P21 H3C1 HMGN2P38 TIAM2 DCLK2 DPRXP5 PLPP4 SNX18 SAMD5 DCAF13P1 INHBA PPP1R26P1 CNN1 UGP2 TAGLN ZNRF2P3 MBNL1
RPL7P7 SERINC4 NMUR1 ITPR2 ALDH3B1 EMILIN1 HECW1 DMBT1L1 IGLC2 AFAP1L1 TAS2R13 FLG FBLIM1 DZIP1L TNP2 NTN1 ANGPT2 PAIP1P1 ZDHHC4P1 SLC25A31 BPNT2 PPEF2 TRPM1 HDAC1P1 KRT16P5
GOLGA8VP GCSAM MYL9 SETBP1 CTNNA1 RFLNB SMAD7 COL5A1 PCDHGA7 TPM1 DLGAP2 RHBDF1P1 KRT18P64 ETDB CFL1P3 DIP2C-AS1 GSTT4 CD70 PITPNM3 UCN2 LDHAL6FP SLC14A1 PITX2 FRMD8P1 PCDHB16
EDIL3 LINGO2 RAD21L1 PPP4R1 MN1 RPL7P26 SYDE1 NPR3 PLA1A B3GALNT1 B3GNT9 VAMP5 THY1 ARSJ FABP7P1 CCR9 SPRY4 DPY19L1P2 HSFX1 CPED1 RTEL1P1 MTND4LP7 GNG11 NRN1 PTGER4
AVPR1A MARCKSL1P1 DDI1 PHB1P12 EMC1 TSSK2 CDC42P1 GJA1 LHCGR L3HYPDH EFCC1 THAP12P9 H2BC14 GPR78 KIRREL3 FAM114A2 CAVIN2 DOK5 HS6ST1 FRG2C BNIP3P40 H4C2 SCOCP1 CDKN2C PFKM
SHCBP1 DIP2C CAVIN3 GAPDHP44 CCNA2 PFN1P12 SRPX2 GPR65 DDIT3 TCF4 GBP2 SH3RF3 SYT1 ALYREF NUAK1 LUM SULT6B1 PHB1P19 SLC45A1 FLRT2 CMTM2 RPS6KA2 DYSF OR52B6 MAGOH2P
AK3P3 HOXD3 OSTCP6 NLGN1 CLEC4G GPR62 CENPCP1 MC5R UBE2Q2P16 PRDM5 GPAA1P2 FCF1P5 IL12B CDH17 BMS1P9 SYTL3 HSBP1P1 SBSPON PTGER2 AP5B1 NNMT TLE5 VEGFC CRISPLD1 FARP2
MTCO2P30 CLN8 PSPHP1 HPS5 KRT1 SEMA3A PCTP INTS6P1 PCDHB9 RBM20 ABCA8 H1-9P ISCA1P4 ADCY8 HNRNPRP1 DACT1 SHISA4 HS6ST1P1 RNF133 SCUBE3 TLR3 UBE2FP1 GRIP2 HNMT FTH1P25
MEIS3P2 H1-3 MAGEB10 AKR1C6P ITGA4 FEZ2 CCL26 ROPN1L DPYSL3 ENPP7P10 COX7CP1 SNRPCP9 TWIST2 TXNP5 CDX1 CEP55 FSTL1 MAB21L1 GDNF HOXD8 RPS9P1 ILDR2 PDE4B EPDR1 RPL23AP36
SUN3 RPS2P41 SLC15A3 CENPB CCDC71L ATL3 HDAC9 PLAC8L1 GPR18 SUMO4 MVP IL7R FGF2 BHLHE41 FAM204CP EFCAB9 LYPLA1P3 PANK3 HNRNPA1P53 RPL17P43 COL6A2 HSPD1P15 AVEN FZD8 OPCML
GCSHP4 PRKCE NKX3-1 CYP26C1 IRX2 MGAT4EP MYOC PLXNA2 PCNX4 POGLUT2 ANKRD40 LRRC15 GSC GNA13 ZIK1 PTGFR OSBPL9P4 SUCLG2P2 DPY19L2P1 LZTS1 GSTA9P ZPBP2 PLCE1 FSBP CRELD2
SPTBN5 DRC11 RPL23AP27 METTL24 CEBPD NLGN4Y NDST3 H2AC4 OR5P2 NAP1L3 KIF26B MRPS21P3 MTND4P22 LTV1P1 MAPK10 CDKN2A CDKN2D AP1B1P1 COX6B1P3 RGSL1 PMS2P11 ARHGEF25 ADRA1B TRAM1L1 HIGD1B
DDX3Y STIM1 CCDC8 KCNE2 TNFRSF9 GGH SARDH RPL7L1P12 ANXA6 ZEB1 RASGRF2 SMN1 HACD4 SLC46A3 FEZF2 UBBP3 CUL4AP1 HMSD SEC14L1P1 RPL18AP2 SELE LYPD6 TNN SULT1C3 RRBP1
CLDN24 NXF5 FMN2 PDCD6IPP1 SP5 DUSP8P1 MGAT3 DPPA3P2 WDFY1 CLEC3B S100Z PDPN NDUFAF4P3 H4C1 BIVM H3P4 B4GALNT1 H2BC15 NPPB EFEMP2 RPS3AP3 KLHL11 H1-4 ARHGAP9 OGN
ARPC5 TUBAP1 VCAM1 CELA1 PRKAR1A ZDBF2 SALL1 RRAS2 DAP3P2 B2M ENPP7P3 PHB1P1 FOXA2 IKBIP SLC38A4 PHETA2 FNTAP2 SLIT3 NKX2-3 BDKRB1 OTOGL PTCHD3P1 CHCHD2P6 SPOCD1 ATP5PDP1
IGSF23 TGIF2P1 TMEM100 TSNARE1 CHRM2 GNL3LP1 CHST7 CYP11A1 RIMBP3B CYP27B1 TRPC5 MTCO3P17 HDAC5 UPK3BP1 NPTX2 PTCHD4 CDH2 NDN SART1 CD83 H2BC8 FER1L6 GRIN3A MCRIP1 RPS3P2
SENP1 FKRP SPDL1 PRR18 TPM2 TAS2R19 GLRB FRMD6 CCN4 CACNA2D1 CCNJP2 ESPNL GXYLT1P6 TXK LARP6 PCDH18 RPSAP51 EIF2S2P5 KIF23 RLBP1 OR55B1P ERLEC1P1 MBL1P PDGFRA MAGEH1
FAM197Y9 NACAD GLIPR1 ATP4B TMEM64 CD14 MXRA7 FNDC1 CCNB2P1 MEP1A ANKRD33B LPAR1 RUNX2 EVC2 HLA-A PHKG1P2 GCNT2P1 FAM43A CCDC188 TRIM6 MYCN FAM216B ENPP7P1 POM121L6P AQP7P2
PIMREG RPS10P18 GBX2 CERKL COL4A2 ZNF415 OR4F16 KRT17 AMIGO3 PDGFD STARD3NL DNAH11 HS3ST3A1 TEX38 RPL12P26 LHX8 OPN3 GPD2 NKX2-4 TCEAL6 H2BC11 SPAG9 TLNRD1 PDLIM3 UCN
MOXD1 LACTB WNT9A MYLK2 PRKY CMKLR2 PSMD10P1 VN1R93P FSIP1 PVR RPS3AP30 PCBP3 EML1 NR3C1 HS3ST4 KCNH1 CDC50A MGAT5B PRSS35 EBF4 AXL MYL6 PAPSS2 PPP1R3F GNA11
CAPZA3 MYL12A CD109 METTL21AP1 DDX39BP1 APBA2 SEPHS2P1 HGFAC RPL9P30 SNRPEP5 SP8 OLFML3 FAM218A BMS1P7 CRYBA1 SLC4A8 SOX10 H4C13 ANKRD44 ADAMTS12 CDO1 IL34 PCOLCE MMP10 LNPK
CCDC184 ZNF367 AMOTL2 CPQ EIF4A1P11 AIRE ANLN RB1CC1 H2BC18 LRRC32 HACD1 NRSN1 SYNE3 NPM1P48 NEXN BNIP3P42 PATE2 SLC26A2 LOC102724560 SLC51B B3GALT2 KALRN PYROXD2 RNF145 CFAP77
TSSK1B RHOB MTMR6 GSTA1 NDFIP2 IRF8 IRGQ FBN1 TAS2R43 RXFP4 COPB1 HMGN1P17 MRPS10P1 STON1 TMSB15B IGLV1-51 NPM1P13 FADD AHCYP2 MARCHF10 STYK1 PAWRP1 FBLN2 SYNPO2 ECEL1P2
SERPINB8 SLC26A7 TMC3 NUDT19P3 IL11 CFL1P4 RFX8 OR5K2 DBIL5P2 MTND2P11 CALU ASB2 SCARB2 TOX2 PDCD1LG2 P3H2 CCDC70 SNED1 CCDC80 NCLN MEST ABCA13 MTCO2P17 COX6CP14 KLHL4
OR52B3P PAK6 RCVRN TFDP1 ZIC1 LEPROT SNRPCP4 AMZ2P2 PCDHGC4 TDRD9 KRT18P33 ITGB1 BTF3P13 HTR7 OGFRL1 INSYN2A UTRN NGF PPFIA1 SLC5A12 CNTN5 OR11M1P HSPE1P8 IFI27 IHO1
SHROOM4 PARP10 LDB2 OR4F13P HNRNPA1P76 B3GLCT RAB23 CALB2 PCDHB14 SLC27A6 EXTL3 SKA1 CTSK AP1S2 AHR BNIP2 MICU3 H2AC14 SELPLG COLGALT2 RBM22P4 WHR1B ZFP28 RUNX3 ACTA2
GALC ITGA8 CDC42EP3 CCDC7 SNRPCP16 MTRNR2L2 TAS2R46 TWIST1 PCSK5 SHROOM2P1 ZNF837 LILRA1 EEF1GP7 DAPK3 H4C4 PKDCC TAS2R64P GLT8D2 RPS29P20 H2BC4 OR2C3 FGF19 SPHK1 H3C7 WFDC12
SPAM1 NRG1 ASPH SH2B2 BTBD10P1 ATP10A MAP1B GPSM1 APOBEC3H ADGRB2 RNF212B H2AC20 RPL23AP53 ADAMTS16 TRHDE NDUFA5P10 RPS27AP2 CCDC126 EFHD2 ZNF22 YWHAQP7 TUBB8B RIMBP3 UBE3B BIRC5
TMEM71 GRAMD1C FOXF1 TM9SF2 P2RX1 MYOF KDM5D TRPM2 PRDM6 H4C8 IKBKGP1 TMED10P2 LYPD6B BTG4 EFCAB8 ACTG2 SLC10A1 YPEL4 GPR26 SDK1 RPL12P12 MKRN5P CMTM1 GLYATL2 GCNT1P3
OR10A6 HNRNPA1P31 PDE5A PLAAT1 NDUFB1P1 PADI1 LMNA RCC2P4 ITGB3 NIBAN1 LARP4P CCNE2 HMGB3P4 DCLK3 NOG EFCAB13 SLC7A5P2 RARS1P1 HNRNPLP2 FBXL7 RPL7AP31 TIGD2 WNT2 WNT2B TCEA1P3
EMID1 H1-5 PLAT DUTP2 SLC25A46 TAX1BP3 TAMALIN SYNE1 CD274 PTGER3 FLNA JCAD CDH20 LIPI INHBC H2BC2P NKX6-1 SLC2A10 LRRC17 CHIC2 FAT1 TPM3P2 GBP1 ITGA3 LOC102723475
ARMCX1 NCAM1 H2BP2 TACC1 TPST1 CALM2P4 BMS1P11 NHLRC1 BMS1P13 CYTH3 GRIA1 KIF13B TRPA1 ATRNL1 NLRP3P1 TMEM119 SOWAHD HNRNPA1P45 LMO7DN SRGN PLAC8 AGAP2 TRO GALNT15 PDYN
NPIPB1P CDC27 SPDYE4 GXYLT2 AWAT1 CYBRD1 CHCHD3P2 ACKR3 ATP5MFP1 RPL23P10 DPP3 KCNK4 STK25 LAMTOR3P2 H2AC8 LTA4H SALL4P6 STX12 ETV7 HSD17B6 C1R NR0B1 RPL13AP6 KCNG1 PPIC
GYG2 TMCO4 MRC2 KRT18P57 H2AC21 TMEM200C MTND3P2 NUP98 FOXC2 AGKP1 CLCN4 COLEC12 APBA1 ATP6V1B2 RPSAP41 IL7 DNAH6 GJC1 CICP6 H3C3 CBR3 UBE2CP3 ZBTB12BP LGALS3BP COL12A1
PCDHB10 RGPD5 CRIPTOP5 COL21A1 F2R BANF2 GLS OR1J1 MTRNR2L8 YWHAEP7 HECTD2 DEFB124 RARS1 IL6ST NOTCH3 KEL UNC93B1 PABPC5 SERPINH1 HTR3D SEMA5A LIMS3 SLC9D1 BMERB1 GCNT4
BUB1B-PAK6 GFRA2 KERA MBOAT4 USP17L4 CCDC190 GPR183 KCNG3 RGL1 NAV3 PRR25 ELOCP33 CYCSP40 DNAJB4 OR4F15 RAB3B RPSAP24 SCGB2B2 SSX13P CHSY1 CEP164P1 ZEB2 FDPSP4 GBP5 LMOD1
RTP4 HMGN1P7 CAPN14 GNAZ CA8 CNRIP1 SLC6A18 LAMTOR3P1 GSTA10P FBLL1 CSMD2 KLF13 KIAA1210 MUS81 ARHGAP23P1 RFTN1 IRAG1 UHRF2P1 RHOBTB3 H4C14 OLR1 OMD XAGE2 EEF1A1P21 H2AC7
SOD3 TAS2R1 TGFB1I1 CTSO SYNM ANTXR2 RASSF8 IL24 CDK6 EBF1 SUSD5 MARCHF9 KRTAP1-5 POPDC1 COX20P2 NUDT10 B3GALNT1P1 JPH2 TEX11 PCDHGA2 ASB8 DPYSL2 CNN3 CAV3 BPIFA4P
FAM197Y6 MRPL9P1 TAP1 RGS20 FLNC SUN2 VGLL3 MT1M ANKRD10 RYR3 TAF9BP2 BIN1 BCAM DAOA IGFALS CDKN2B COX5BP6 TAS1R3 ST18 PRDX3P4 PRKAG2 LIMS2 UBE2V1P1 GPC4 TAS2R30
DDX10P1 RCN3 RPL7P54 H4C11 LHFPL6 MARCHF4 MMP28 GRIK1 PDLIM7 ARHGEF40 ACTN1 CRIM1 JAK3 RPL7AP3 ANTKMT COPZ2 SLC35G2 CFL1 TRMT112P3 THNSL2 H2BC3 USP51 ALG1L6P PARD3B PLB1
FAXC LMNB2 HAPLN3 COL13A1 PCDHGA5 C1QBPP1 VSIR TCP11 RPL23AP92 ENPEP PLEKHG3 AHNAK APH1B RPSAP52 RPL4P6 MRPS15P1 FOXD2 CCNJL YIPF5 PRICKLE2 SYNC DGKI QRSL1P2 NECAP2 LKAAEAR1
NGEF PSMD14 RPL9P16 TPM4 CTHRC1 TAFA5 TERT ATOH8 CPM ITPRID1 SLC10A5P1 RPS12P28 HMGN2P24 ANKRD7 FREM3 IGKV3OR2-268 RPL23AP94 NRTN DR1 XKR6 BICC1 AADACP1 OSTCP1 CASP7 TRIM7
ARHGAP20 S100A7A SAMD11 H4C5 PLAAT5 SH3RF2 DDX60 SBF1P1 RMDN2 GLIS1 AKR1C7P CTDSP2 GRAP PHB1P15 PIP5K1P2 AMFR PIP4K2C TCF3P1 FAM181B ARHGAP42 NECTIN3 BTBD10P2 GPR150 FAP H3-7
CSRP1 PCDHB5 BDKRB2 NODAL HLA-B TLR5 ENPP7P4 NECAB1 GLI2 PRTFDC1 PXDN CCDC169-SOHLH2 ARL6IP1 LAP3P1 CLIC5 MYH9 NRP1 TMED7 ASB18 CUZD1 AADACL3 THBD PYGO1 MRGPRF GULP1
CBX1P2 NUDT18 TRAM2 NPM1P26 PPIAP19 VEZF1P1 PLGLB2 GLP2R PCDHGB9P CLCC1 ADAMTS10 ANGPTL3 COL8A1 MEPE TRADD TMSB10 TRIM64B RNF14 EVA1B PRDM8 PAPPA SAR1B GNG2 ZNF469 PCBP4
RPSAP10 TNC GNLY CDK15 MTMR9 FMO6P RPS26P21 CYP51A1P2 DST MBOAT1 FOSL1P1 TEK H2BC16P PAMR1 HNRNPA1P66 PHACTR2P1 IL20 CHCHD4P5 ATP7A EVA1A DTX3 PCDHGB7 LRRC8A CYS1 TRPC3
CCR3 CGB1 DDIT4L SDHCP3 PMS2P6 TICAM2 RPS20P15 RPL7P8 MRPL49P1 PM20D2 TRIM60P14 ZBED1P1 GPX7 MEX3B SNRPGP9 ITGAV KIFC3 TMEM160 CENPI
